Relations of Homo sapiens BAZ1A in MSigDB transcription factor motif sets, through Pathway Commons

BAZ1A has its expression controlled by CEBPB; CUX1; ELF1; GABPB1; HNF1A; HSF1; LEF1; LHX3; MAZ; MEIS1; PAX3; PAX6; POU1F1; POU2F1; POU3F2; POU6F1; VSX1.